GO term: regulation of synaptic transmission, cholinergic
Species: Rattus norvegicus
Database: Gene Ontology annotations
Description: Any process that modulates the frequency, rate or extent of cholinergic synaptic transmission, the process of communication from a neuron to another neuron across a synapse using the neurotransmitter acetylcholine.
Identifier: GO:0032222
Parent terms: is a modulation of chemical synaptic transmission
Regulates: regulates synaptic transmission, cholinergic
Child terms with annotated genes: regulation of acetylcholine secretion, neurotransmission (7); negative regulation of synaptic transmission, cholinergic (3); positive regulation of synaptic transmission, cholinergic (13)
Aspect: biological process
Evidence codes: IEA electronic annotation; ISO sequence orthology

Genes annotated directly (4):
- Lama1 (laminin subunit alpha 1): involved in, IEA
- Lama2 (laminin subunit alpha 2): involved in, IEA
- Hspg2 (heparan sulfate proteoglycan 2): involved in, IEA
- Camk2b (calcium/calmodulin-dependent protein kinase II beta): acts upstream of or within, ISO

Further genes annotated to more specific terms (16):
- Tac1 (tachykinin, precursor 1)
- Tacr2 (tachykinin receptor 2)
- Cacna1a (calcium voltage-gated channel subunit alpha1 A)
- Chrna3 (cholinergic receptor nicotinic alpha 3 subunit)
- Ngfr (nerve growth factor receptor)
- Htr2c (5-hydroxytryptamine receptor 2C)
- Ifng (interferon gamma)
- Slc18a3 (solute carrier family 18 member A3)
- Uts2 (urotensin 2)
- Colq (collagen like tail subunit of asymmetric acetylcholinesterase)
- Musk (muscle associated receptor tyrosine kinase)
- Nalcn (sodium leak channel, non-selective)
- Htr6 (5-hydroxytryptamine receptor 6)
- Adora2a (adenosine A2a receptor)
- App (amyloid beta precursor protein)
- Tacr1 (tachykinin receptor 1)
